Gene list: CBR1
Species: Homo sapiens
Database: Harmonizome dataset Pathway Commons Protein-Protein Interactions
Description: carbonyl reductase 1. The protein encoded by this gene belongs to the short-chain dehydrogenases/reductases (SDR) family, which function as NADPH-dependent oxidoreductases having wide specificity for carbonyl compounds, such as quinones, prostaglandins, and various xenobiotics. Alternatively spliced transcript variants have been found for this gene. [provided by RefSeq, Nov 2013] (NCBI Entrez Gene Database, 873)
Link: http://www.ncbi.nlm.nih.gov/gene/873
Set type: interacting protein
Association: protein-protein associations from low-throughput or high-throughput protein-protein interaction data
Measurement: association by data aggregation

Genes (383):
ABLIM1, ABLIM3, ACTC1, ACTG1, ACTG2, ACTN1, ACTN4, ACTR2, ACTR3, ADSL, AHCY, ALDH2, ALDH7A1, ALDH9A1, ALDOA, AMBRA1, ANKFY1, ANXA2, ANXA6, AP2A1, AP2B1, AP2M1, AP2S1, ARF3, ARG1,
ARPC1A, ARPC2, ARPC3, ARPC4, ARPC5, ASNS, ATAD3A, ATG13, ATP5F1A, BCLAF1, CACYBP, CAMK2D, CAND1, CANX, CAPZB, CASP14, CBLB, CCM2L, CCT2, CCT3, CCT4, CCT5, CCT6A, CCT8, CD59,
CFL1, CFL2, CKB, CLTC, COPA, COPB2, COPS5, CORO1B, CORO1C, CSE1L, CTTN, CTU1, CUL1, DAPK3, DBN1, DCAF1, DCAF11, DCAF17, DCAF5, DDA1, DDB1, DDB2, DDX1, DDX39B, DDX3X,
DDX5, DDX6, DHX9, DLD, DLST, DNAJA2, DSC1, DST, DUT, DYNLL1, ECHS1, EEF1A1, EEF1B2, EEF1D, EEF1G, EEF2, EGFR, EIF1B, EIF3A, EIF4A1, EIF4A3, EIF5B, EIF6, ELP1, ENO1,
EPB41, EPPK1, EPRS1, ERCC8, ESD, ESR1, ETFA, FARSB, FASN, FKBP4, FLII, FLNA, FLNB, FOXO3, FSCN1, FTSJ1, FUS, G3BP1, GABARAPL2, GANAB, GAPDH, GDI2, GFM1, GMFB, GMPS,
GRB2, GRWD1, GSN, GSTM1, GSTM3, GSTO1, GSTP1, H1-2, H1-4, H2AC19, H2BC9, H3C2, H4C6, HADH, HADHA, HADHB, HK1, HLA-B, HLA-C, HNRNPA1, HNRNPA2B1, HNRNPF, HNRNPH1, HNRNPH2, HNRNPK,
HNRNPU, HSD17B4, HSP90AB1, HSP90B1, HSPA1L, HSPA5, HSPA8, HSPB1, HSPD1, HTRA1, IDH3A, IGF2BP2, IKBKE, ILF3, IMPDH2, IPO7, IQGAP1, ITPR3, KRT17, KRT18, KRT7, KRT77, KRT8, LAP3, LARS1,
LDHA, LDHB, LIMA1, LMNA, LMO7, LONP1, LRPPRC, LRRFIP2, LTA4H, LUC7L2, LUZP1, MAPK13, MARCKS, MATR3, MCC, MCM2, MDH2, MDM2, MOCS3, MPRIP, MYH10, MYH14, MYH2, MYH4, MYH9,
MYL12A, MYL6, MYO18A, MYO1A, MYO1B, MYO1C, MYO3B, MYO6, NAMPT, NANS, NAP1L4, NASP, NEXN, NME2, NONO, NPM1, NRBF2, NRF1, NSF, NSUN2, NUCLEOLIN, NUDC, NUP160, NXF1, PA2G4,
PABPC1, PAICS, PARP1, PAWR, PCMT1, PDCD6, PDCD6IP, PDIA3, PDIA6, PDLIM7, PFN1, PGAM1, PGK1, PGM1, PHGDH, PKM, PLEC, PLS3, PPA1, PPIA, PPP1CB, PPP1R12A, PPP1R9B, PPP3CA, PPP6R3,
PRDX1, PRDX6, PRKAA1, PRKAA2, PRKAB1, PRKAB2, PRKAG1, PRKAG2, PRKD1, PRKDC, PRMT5, PSMD2, PTBP1, PTPN11, RACGAP1, RAD21, RAI14, RAN, RANGAP1, RBBP7, RCC2, RNF20, RPA1, RPL10, RPL12,
RPL18, RPL18A, RPL21, RPL23, RPL23A, RPL24, RPL26, RPL27, RPL27A, RPL3, RPL30, RPL31, RPL35A, RPL36, RPL4, RPL7, RPLP2, RPS11, RPS13, RPS14, RPS15A, RPS16, RPS18, RPS20, RPS23,
RPS25, RPS26, RPS28, RPS3, RPS3A, RPS5, RPS8, RPS9, RUVBL1, RUVBL2, S100A6, SAFB2, SARS1, SCIN, SEPTIN9, SERBP1, SERPINH1, SFPQ, SFXN1, SHC1, SHMT2, SLC25A3, SLC25A4, SMARCA5, SMU1,
SND1, SNRPD2, SOS1, SPECC1, SPECC1L, SPTAN1, SPTBN1, SRM, SRP14, SRP9, SRSF10, SSBP1, SSRP1, STIP1, SVIL, SYNPO, TAF15, TAGLN2, TAOK2, TARS1, TFG, TGM3, THRAP3, TMOD3, TMPO,
TNIK, TPM1, TPM2, TRAF6, TUBA1B, TUBA4A, TUBB, TUBB3, TUBB4B, TUFM, UACA, UBA1, UBA5, UBB, UBC, UFC1, UFM1, UGDH, URM1, USP15, USP47, VARS1, VAV2, VAV3, VDAC1,
VHL, WARS1, WDR1, WDTC1, XRCC6, YBX1, YWHAB, YWHAZ
